Abrikosov's tumor
Homo sapiens, Enrichr library Rare Diseases AutoRIF ARCHS4 Predictions

Set type: genes associated with a disease
Resource: https://amp.pharm.mssm.edu/geneshot/

Genes (200):
ABCD1, ABHD12, ABR, ACP5, ADA2, ADAP2, AIF1, AMPD3, AOAH, APOBR, ARAP1, ARHGAP31, ARHGAP4, ARHGEF11, ARHGEF2, ARHGEF6, ARL8A, ARPC1B, ARRB1, ARRB2, ARSA, ASAH1, ATP6AP1, ATP6V1B2, C1QA,
C1QC, C3AR1, C5AR1, CALCOCO1, CAPG, CCR1, CCR5, CD14, CD163, CD4, CD84, CEBPB, CHST11, CLCN7, CLIP2, CMKLR1, CORO7, CREG1, CSF1R, CTSA, CTSB, CTSD, CTSL, CTSS, CTSZ,
CYBB, CYP26B1, CYP27A1, CYTH4, DGKZ, DOK2, DPP7, EMILIN2, ENG, FCER1G, FCGRT, FERMT3, FOLR2, FPR3, FTL, FUCA1, GAA, GAS7, GGTA1P, GM2A, GNA15, GNAI2, GPNMB, GPX1, GRAMD4,
GRB2, GRINA, GRN, GSN, HCK, HEXA, HK3, HLA-E, IFI30, IGSF8, ITGA9, ITGAM, ITGAX, ITM2B, ITPKB, KCNAB2, KIAA0930, LAIR1, LAMP1, LAPTM5, LGALS9, LGMN, LHFPL2, LILRB2, LILRB4,
LILRB5, LRRC25, MADD, MAFB, MAN2B1, MAP3K11, MAPKAPK2, MAPKAPK3, MEF2D, MFSD1, MGAT1, MMP9, MOB3C, MRAS, MS4A7, MYO18A, MYO9B, NCF4, NCKAP1L, NINJ1, NPC2, NPL, NR1H3, NRROS, NUCB1,
OSCAR, P2RX1, PARVG, PBXIP1, PDE4DIP, PECAM1, PIK3R5, PILRA, PKD2L1, PLA2G7, PLCB2, PLD3, PLEKHM2, PLEKHO1, PLEKHO2, PLXND1, PPM1M, PPP1R9B, PRKACA, PSAP, PSTPIP2, RAB37, RAB7B, RALGDS, RAPGEF1,
RASSF4, RHOQ, RIN3, RNASE1, RNF130, SCARF1, SEMA6B, SH3TC1, SIGLEC1, SIGLEC9, SIRPA, SLAMF8, SLC15A3, SLC43A2, SLC49A3, SLC66A2, SLC8B1, SPI1, STAB1, STING1, STXBP2, SUN2, TBXAS1, TCIRG1, TFEC,
TLR2, TMEM127, TNFRSF14, TNFRSF1B, TNFSF12, TNFSF13, TOLLIP, TOM1, TPP1, TREM2, TRPM2, TRPV2, TSPO, TTYH3, TWF2, TYMP, TYROBP, USF2, VSIG4, WBP2, WDR81, WDTC1, WI2-1896O14.1, ZMIZ1, ZNF710
